GO term: (1->3)-beta-D-glucan metabolic process
Species: Schizosaccharomyces pombe
Database: Gene Ontology annotations
Description: The chemical reactions and pathways involving (1->3)-beta-D-glucans, compounds composed of glucose residues linked by (1->3)-beta-D-glucosidic bonds.
Identifier: GO:0006074
Synonyms: 1,3-beta-D-glucan metabolism; beta-1,3 glucan metabolic process; beta-1,3 glucan metabolism
Parent terms: is a beta-glucan metabolic process
Child terms with annotated genes: (1->3)-beta-D-glucan biosynthetic process (11); cell wall (1->3)-beta-D-glucan metabolic process (11)
Aspect: biological process
Evidence codes: IDA direct assay

Genes annotated directly (1):
- gas2 (1,3-beta-glucanosyltransferase Gas2): involved in, IDA PMID:21124977

Further genes annotated to more specific terms (10):
bgs1, bgs2, bgs3, bgs4, gas1, gas4, gas5, mug9, SPOM_SPBC19C7.04C, SPOM_SPBP23A10.11C
